# KMT2A (lysine methyltransferase 2A)

Organism: Homo sapiens
Source: ChEA3 tissue library, heart
Content: genes co-expressed with the factor in samples of this tissue

Co-expressed genes (300):
SETD2, MDM4, HELB, ZNF445, SPEN, ZNF236, CLASP1, DICER1, LATS1, TNRC6B, TJP1, NIPBL, ZNF462, ARID2, ANKRD17, FOXP1, UBN2, MTRFR, MRTFB, ZNF708, ZNF562, WDFY3, AGO3, PSMD10P1, SYNRG,
NOL9, HIVEP1, MBD5, UTRN, HUWE1, KMT2C, PCF11, BRAF, KANSL1, ZNF552, MAK, TNRC6C, BPTF, CHD6, EMC3-AS1, HNRNPA1P54, ZNF426, ZNF430, NHSL2, ZNF587, ZNF660, ZBTB8B, CHD2, SLC60A2, EMSY,
ATAD2B, CCDC30, AKR1B15, RPS20P22, ASH1L, AL023806.1, FAM227A, ERVW-1, QSER1, RAB11FIP1P1, RAD54L2, CYB5R5, ZNF652, KLRD1, ZNF852, KYNU, ERCC6L2, RP11-216N14.7, SMG1, RP1L1, ERC1, TTC28, REV3L, GATAD2B, ZBED6,
APOL4, NCBP3, SCAF8, RP11-397P13.6, BDP1, CTCFL, ZNF141, BTBD7, INO80D, C4BPB, CEP350, CDKL5, ZNF557, POU2F1, RP11-454F8.2, ZNF571, CCDC122, SP1, ZNF407, CENPC, ZNF26, NR2C2, ZNF714, SPATA6L, MED13L,
BTBD18, HTT, ZNF460, JMJD1C, ATXN7, RP11-169L17.3, MSH5, UGT1A1, ITPR1, RP11-536C10.3, RNFT2, RBM28, PRRC2C, SYNE2, DMTF1, BCL2L14, ZNF318, TCEANC2, SLX4IP, CSPP1, ZC3H11D, PRR14L, KAT6B, ZNF431, RTTN,
MLLT10, PDS5B, ZNF43, ZNF623, GPATCH2L, PDE6A, NUP214, EBLN2, ATP6V0A2, NCOR1, RAPGEF6, ITK, PHACTR4, TNKS, ZNF483, BAZ1B, RBM26, ZKSCAN3, LRRC37A4P, ZNF519, ZNF532, DDHD1, EPC1, ATXN2, XRCC2,
PRSS48, CNTRL, BIRC6, DDX18P1, SMG1P3, HNRNPRP1, RP11-274B21.1, ZNF37BP, PTK2, REST, NUP155, ZNF507, MTPAP, SRGAP1, ZNF782, LRRC57, ZNF621, FAM193A, IYD, TUT4, LINC02898, PAXIP1, ZNF788P, MCM9, CFAP221,
SMAD2, ZNF543, AC073333.1, RP11-677M14.6, MED13, RALGAPA1P1, MSL2, RREB1, PCDHA4, NCOA6, AFF1, AHCTF1, ZNF780A, PRDM2, NSD3, ASB3, TRMT10B, MYCBP2, ODCP, DNAJB7, PHACTR2P1, TIAM2, CAP2P1, TPM3P9, NUP153,
MMS22L, QRSL1P3, ZNF85, DDX6, EFHC1, PTPN14, GON4L, KMT2E, TULP4, ZNF549, USP8, ZNF793, AC079807.3, CHRM5, ZNF493, RP11-539G18.1, ARGFXP2, UTP20, PFN1P2, RP11-288K12.1, USF3, SHC4, ASXL2, EFCAB6, RBL1,
KMT2D, SENP5, ZNF551, RBM33, AP005901.1, SON, CNKSR3, MAGEB10, PHACTR2, ZNF207, PIK3C3, MYO9A, NF1, NPAT, REL, SIN3A, SIGLEC8, ZNF726, SHISA9, CASP2, PHF3, MPHOSPH9, PHC3, ZNF490, GARRE1,
ZNF333, BOD1L1, TMEM213, VPS13B, GIGYF2, ARHGAP32, CEP95, PHLPP2, ESR2, MTO1, TLK2, CNOT1, TMEM212, ZNF254, SRP72P2, ZNF429, KCNB1, DENND11, CBX5, HIPK1, RUFY2, NOPCHAP1, UBR5, PTPRG, TBC1D32,
MCM8, CHD8, WDFY2, RP11-147I3.1, OFD1P17, ICE2, ZNF101, NKTR, SETBP1, HOOK3, LIFR, TNRC6A, WAPL, RP11-317B17.4, ZNF737, ZNF134, GPALPP1, BTBD3, CCND2, RP11-635N19.2, MAP3K4, TAS2R18P, RAPGEF2, ATF7IP, RNF168
